Organism: Homo sapiens
Source: Harmonizome dataset Pathway Commons Protein-Protein Interactions
Set type: interacting protein
Association: protein-protein associations from low-throughput or high-throughput protein-protein interaction data
Measurement: association by data aggregation

Genes (996):
ARHGAP35, TEC, SEC22B, ATL3, PPP1CB, GOPC, SHB, SEPTIN9, PACSIN2, MAPKAPK2, PRR4, GNAI3, RPS6KA2, RAB6A, RABL3, SCYL1, CLN5, STX2, KIF1A, ESYT1, EHD1, TRAP1, WASH2P, EPS8L2, ILKAP,
VAV2, PIK3R4, PTPN6, EPB41L5, HSP90AB1, PRKAG1, AP1B1, RAP1A, VPS52, STARD10, HAT1, KIF11, CAB39, PPP2R1B, PSMC4, CLPB, GBA1, PFKP, COPZ1, BAZ1B, ATAD1, PTPN9, HGS, PDHA1, CSTF3,
COPG2, XRCC4, RBX1, STAMBPL1, SEPTIN8, CNPY3, EHD4, AP3M1, ZMPSTE24, TUBB1, NEDD1, HNRNPH1, ATP2A3, ANXA2, PITPNA, CIB1, RAB21, SNTB2, FGD4, ATP6V1C1, IQGAP1, CHP1, FLII, OSBP, ATAD3A,
CUL4A, PLA2G4A, PITPNM1, CAT, DOCK6, ATP6V1E1, RRAS2, GOLPH3L, PSMD13, KPNB1, CHD4, ATG7, CHD3, XPOT, HSP90AA2P, ANXA4, IMPDH2, GOLPH3, CDC5L, STUB1, CDC42SE2, HADHA, PRKAB1, DYNC1LI1, PPP5C,
NEK6, LRCH4, SCARB2, ASPSCR1, UHRF1, HNRNPM, SDHA, PLEK2, BLOC1S5, RAB5B, TUBB4A, BLOC1S4, STEAP3, DLST, CPSF6, HLA-C, VARS1, HOOK1, STX5, AP3D1, XRCC6, SKP1, TMED1, USP9X, EIF4A1,
NAGLU, CPLX1, AFG3L2, MAPKAPK3, RALA, DNAJC9, CFL1, STX3, ALDH2, CAMK2D, IPO7, FNBP1L, APPL2, ACTN4, ARAP3, RAB5A, RANBP1, MAX, TRIM24, EXOC4, RAB25, GSK3B, SMAD2, TJP1, ARL8A,
ACTG2, RAB18, TAOK3, TMPO, EXPH5, MON2, ANXA1, RHOT2, VPS4A, EIF2B3, VPS37B, PDCD6, GOSR1, AKT1S1, ARHGAP18, M6PR, BLOC1S1, USP15, ARL5A, SMC2, YKT6, KHDRBS1, CCT7, PRMT1, HEATR3,
ATP2B2, MAPK8IP3, PABPC3, SLC25A33, VAPB, TARS1, SNRPD3, ANXA11, USP8, TXLNA, PPT1, PSEN1, CAPN2, ERLIN2, LYN, SNX12, PICK1, GARS1, ATP1A2, EXOC6, ACOT11, HTT, EIF4G3, CLTA, ULK3,
RAB13, NF2, HSP90B1, SLC3A2, SEC31A, SEC63, ADK, DIAPH1, AIMP1, LANCL1, GADD45GIP1, CHMP5, GFPT2, RSF1, HARS1, PCBP2, DDOST, FASN, IKBKB, ATG5, DYNC1LI2, VDAC2, PDS5B, AGPAT5, ALDH1L2,
ZFYVE1, SPECC1L, ANXA7, HIP1R, RAPGEF4, KIF5A, KLC4, CDK5, ARFRP1, CUL4B, DNM1L, DTNBP1, VAMP3, ARF4, ITGB2, ANXA9, RARS1, FLOT1, HSPD1, PCBP1, CCT5, IMMT, VPS39, RPLP0, PHB2,
EIF3D, RAB11B, RHOA, EIF2B4, TNPO2, EPS8, PPP2CA, TRAPPC4, ADAM10, SLC25A13, SNRPD2, OSBPL10, FRMPD3, ATP6V1D, DST, ARL1, EFTUD2, AGK, MCM2, HAX1, PTPN1, SNX1, ANKFY1, RPS6KA5, ANXA6,
GAPVD1, TPP1, STARD7, PHLDA2, RAB3GAP1, SNX9, ATP6V0D1, PLS3, CCT8, CSE1L, MAPRE1, PGAM5, PLEKHA2, NUCLEOLIN, BNIP1, SNX3, GBF1, UBA1, RIF1, COG3, CHMP1B, LRP10, PLEKHH1, DOCK1, ERGIC3,
MAPK14, OSBPL8, RAB19, MOGS, DDB1, MLF2, ACLY, UBA7, IPO9, CDK11A, CDK1, AP2A1, RAB10, SSU72, ARHGEF1, DYNC1I2, FAR1, TMED10, WASHC5, PABPC1, NUP50, DHCR24, SERPINH1, MARK2, IQGAP3,
PSMC3, DNMBP, EEF1G, NOMO1, VAMP2, BAG6, DUSP3, IDH1, GRB2, CHI3L1, PRKCD, CHMP1A, KIF5B, AP1G1, PDCD4, SNX14, USO1, ALDH18A1, IKBIP, RAB5C, MCM6, MTA2, ERBIN, PLIN3, ATP4A,
VPS51, KCTD12, SNX2, MAP1S, XPO7, COG4, TBC1D15, CNN2, GRIPAP1, NF1, VPS28, ADRM1, PLEKHG3, BZW2, PTK2B, ZFPL1, CSDE1, ATG3, RHOT1, AP3S1, SH3GLB1, CLCN7, RABAC1, TLN1, MYO6,
IDH2, CENPV, SAR1A, RAB9A, AP3B1, STX17, WDR77, DGKQ, NCSTN, CLGN, DOCK8, SFT2D2, COG5, DHX15, PTP4A1, EIF2B2, CUX1, CDC42BPB, TUFM, DNM2, SMC1A, CSNK1A1, TUBB8, HNRNPR, ANKRD11,
SH3BP1, PSMC6, RPS6KA1, COPG1, GDI2, SEC61B, BLOC1S2, CISD2, STAT5A, HSP90AA4P, PHGDH, SH3GL2, GM2A, SNRPB, SEL1L, VPS35, PFKL, GOLT1B, RSU1, ARAF, ARHGAP4, TRIM28, AP2M1, TRRAP, NUDC,
EIF4A2, CARS1, PRAF2, CAND1, PDHB, TJP2, AHNAK, RHEB, PPP1R9B, EPHB2, CPNE3, CTNND1, CYFIP1, SYNCRIP, SUN2, SPC25, LMAN2, HSP90AB2P, ACTN2, ARHGEF2, PPM1B, MAP2K4, VPS33A, KLC2, DGKK,
ANAPC7, IKBKG, SEPTIN14, CCT3, TUBB3, IPO5, LEMD3, BCCIP, PPP2CB, DOP1B, ERLIN1, TNPO1, OGDH, ARL6IP1, EXOC8, ARL8B, RINT1, VAC14, WASF2, DYNLL1, HSPA1B, PTK2, MARS1, GNAI2, SEPTIN11,
VTI1A, EIF4G1, SURF4, BLOC1S6, TM9SF1, VPS26A, SNAP29, DNAJA2, RIMS1, DYNC1H1, LRPPRC, RAB43, PPP1R7, CDC42, RAB7A, CNOT11, PRKACA, MYO1F, IST1, RPS6KA4, TAP2, TSG101, ATP5F1B, HSPA9, ERGIC2,
ATP6V1H, MYO7B, URGCP, OGDHL, SCP2, JAK1, MVP, SLC7A5, CCT2, TP53BP2, SNAPIN, CORO7, STX16, SYNJ2BP, TTC19, SNPH, BCAP29, ACSF2, GAA, COMMD3, CYFIP2, NRBP1, CHMP6, IPCEF1, PIK3R1,
HSP90AB4P, ATP6V1C2, RAB1B, RAB3GAP2, CYRIB, VAPA, PSMD14, VPS18, SMC4, CALM1, NIBAN1, CKAP5, SNF8, SCAMP2, EPB41L2, PDIA6, MOSPD2, RALB, UNC93B1, CLASP2, RACGAP1, RAB14, NAAA, RIC8A, TAOK1,
HCFC1, LAMP1, GALC, GRK2, GNAO1, GEMIN2, EXOC5, CLTC, SFXN3, WASHC2A, DARS1, REPS1, VIPAS39, MAPK8, VAMP8, FAF2, RAB23, SQOR, TSC1, NEU1, NEK9, TOM1, SMN2, SELENBP1, BUB3,
ARFGEF1, IARS1, SLC30A9, STXBP3, ROCK1, CTPS1, TBC1D10B, NONO, NSMCE3, DNM3, ARHGAP1, EEF1D, STX12, ATP6V0C, AP2A2, RAB20, QARS, XPO1, PLOD1, ARF6, PCTP, PKN2, RASL11A, GOLGA7, ARL2,
SLC25A24, TAP1, CANX, ATP1A4, PRKDC, MAPK13, RAB35, PRKAA1, STAG1, VRK1, PCYOX1, SACM1L, TLN2, CDIPT, BAG2, STX4, IRF9, PRKACB, TTI1, RAB33B, LPCAT1, VPS4B, ATR, APEH, PLEC,
PPP2R2A, MAP2K3, CAPZA1, CDC42BPG, SWAP70, RIN1, ELMO3, MSH2, SF3A1, ARHGEF10L, TBC1D17, ATP2B3, PIK3C2B, DNAJB6, XPO4, PPP4R3A, CACYBP, FLNB, LMO7, DIDO1, FIG4, ZWILCH, RACK1, SMC3, STX1A,
CNOT3, PLS1, VPS25, CAP1, SNX17, UQCRC2, CADPS2, CDC23, STAT3, SNX13, SYK, SCFD2, PPP1CA, IQGAP2, ARHGAP8, EIF2B5, KIF5C, CYRIA, YIF1A, WASHC4, GALK1, GNAT3, PLEKHF2, SH2D3A, ALAD,
PHLDA3, EIF3F, USH1C, CSNK2A2, DNM1, CPT1A, GPRC5A, PSMD12, DCTN3, DHCR7, SCAMP3, DHX9, CTPS2, RTN3, OSBPL3, PLA2G4B, SEC23A, TFRC, VPS16, BAIAP2, NRDC, RMND1, PPM1A, LRBA, WASL,
EGFR, RPS6KA3, VPS36, EIF3B, GNA11, ATP1A3, GNAL, EPHA2, BET1, EXOC1, EXOC3, RAP1GDS1, MYO1E, GFPT1, STOML2, ARFGEF2, CCND1, CCDC50, GIGYF2, EEF2, PSMD3, RRAS, RHOF, STARD5, MCM4,
NCAPG, USE1, TRAPPC5, GNB1, PSMD2, LCP1, PSMD6, NAPA, UBE3C, SNX8, SLC25A12, TBC1D4, NAPG, PAICS, ATXN10, STX7, MAP2K2, LPCAT2, OLA1, POLD1, ASAH1, FKBP8, VCP, OSBPL11, KHSRP,
SEPTIN7, ABCD1, GNAI1, RABL2A, SEPTIN2, TAF1, ARL15, ATP1A1, UBC, SYNE2, PITPNB, SNX27, ERGIC1, SNAP23, STAT1, ATP6V1B2, GRTP1, VPS11, DNAJB1, DPYSL2, SMARCB1, TNFAIP8, SERPINB8, TRAPPC3, HNRNPD,
ATP2A1, OPLAH, SHD, BAZ1A, GEMIN4, ZWINT, PHB1, MYOF, PRKAR2A, FDFT1, RABL6, CCT6A, ATM, SEC23B, STAM, RAN, SNX6, LGR5, ANXA5, PLEKHA7, SRPRA, VPS45, CSNK1D, ARCN1, OXSR1,
HIP1, ACAP2, LGMN, ILK, RHOG, TGFBRAP1, ATP2B4, LRRC8C, STAT6, RABEP1, DOCK5, CHEK1, XRCC5, LAMTOR3, AP2B1, SEPTIN10, ARHGAP17, TBC1D1, MYH9, RANGAP1, TELO2, KTN1, FGD3, GNAQ, VAMP7,
SGK3, PDZD8, SH3GLB2, PMF1, SART3, SEC61A1, AP1M2, GOSR2, KNTC1, COPE, LAMP2, KIF2A, AP1S1, RBBP4, ATP6V1G1, EPS8L3, ARAP1, CASK, SDF4, LSG1, PPP1CC, VPS29, NSF, AHCY, PSMD1,
SNX7, GNA13, SNX4, HADHB, EXOC2, SCFD1, ABR, PLEKHA1, HOOK2, MAPK1, TPX2, MTOR, ANXA3, RAP2B, RRM1, CDK4, ESYT2, PRMT5, KLC1, BABAM2, RAB8A, STAT5B, GNA12, ACTN1, ERBB3,
PSMC5, KARS1, AIDA, LARS1, HAUS3, RAB1A, MAD2L1, COPB2, ZW10, PSMD11, AARS1, PLEKHA5, ELMO2, DCTN2, PDCD6IP, STK38, DDX20, LIN7C, ITPK1, GMPS, GNAS, RNH1, ATAD3C, WLS, TAGLN2,
SIGMAR1, BIN1, TNK1, ACOT8, TUBGCP2, CARD9, KIFC1, WDFY3, CALR, PLAA, ARHGEF7, RAB2A, ABI1, CDC37, CNOT10, VASP, ATP6V1A, CPNE1, CTNNB1, FERMT1, EXOC7, EIF2D, RB1, SCCPDH, NIBAN2,
CHMP2A, COPB1, NRAS, RAC1, SNX5, TBC1D9B, RUFY1, SNX15, MOB1B, VPS33B, BCAP31, SCAMP4, STX18, HAUS1, GART, PIN1, EIF2B1, WDFY1, EIF3H, ATP2A2, ATP2B1, ARF1, TUBAL3, SFT2D3, DNAJA1,
CTSA, MVB12A, RNPEP, GOLIM4, KIF4A, MAPK3, PPA2, SCAMP1, SMAD4, IPO8, ACTN3, TXLNG, TRIP13, TECR, UCHL3, TIMM50, HSP90AA1, PSMD7, GTPBP1, ARHGEF26, HLA-B, SPTBN1, ECSIT, RAB17, RANBP17,
SEC61G, VTA1, GLYR1, PABPC4, ACTG1, MAPK7, STK39, COLGALT1, KIF20B, SLC1A5, CKAP4, NDUFS1, NKIRAS2, GRK3, NCKAP1L, PDS5A, COPA, OTULINL, PSAP, DYNLRB1, TAB1

Gene list: STXBP2
syntaxin binding protein 2. This gene encodes a member of the STXBP/unc-18/SEC1 family. The encoded protein is involved in intracellular trafficking, control of SNARE (soluble NSF attachment protein receptor) complex assembly, and the release of cytotoxic granules by natural killer cells. Mutations in this gene are associated with familial hemophagocytic lymphohistiocytosis. Alternatively spliced transcript variants encoding different isoforms have been noted for this gene. [provided by RefSeq, Jan 2013] (NCBI Entrez Gene Database, 6813)
Link: http://www.ncbi.nlm.nih.gov/gene/6813
